# phosphoenolpyruvate transmembrane transport

Organism: Homo sapiens
Source: Gene Ontology annotations
Aspect: biological process
Evidence codes: IEA electronic annotation

The directed movement of phosphoenolpytuvate across a membrane.

Genes annotated directly (1):
- SLC25A35 (solute carrier family 25 member 35): involved in, IEA

Identifier: GO:0089722
Parent terms: is a phosphoenolpyruvate transport; is a carboxylic acid transmembrane transport
